Organism: Rattus norvegicus
Source: miEAA, GO Annotations indirect mature

microRNAs (21):
rno-miR-1-3p rno-miR-124-3p rno-miR-132-3p rno-miR-139-5p rno-miR-144-3p rno-miR-145-5p rno-miR-17-5p rno-miR-206-3p rno-miR-21-3p rno-miR-21-5p rno-miR-212-3p rno-miR-216a-5p rno-miR-26a-5p rno-miR-26b-5p rno-miR-29a-3p rno-miR-30a-5p rno-miR-30c-1-3p rno-miR-320-3p rno-miR-351-5p rno-miR-384-5p rno-miR-98-5p

microRNA set: phosphatidylinositol 3-kinase signaling (GO:0014065)
